endomembrane system
Nakaseomyces glabratus CBS 138, Gene Ontology annotations

A collection of membranous structures involved in transport within the cell. The main components of the endomembrane system are endoplasmic reticulum, Golgi bodies, vesicles, cell membrane and nuclear envelope. Members of the endomembrane system pass materials through each other or though the use of vesicles.

Identifier: GO:0012505
Parent terms: is a cellular anatomical structure
Child terms with annotated genes: nuclear envelope (18); endosome (13); endoplasmic reticulum (53); Golgi apparatus (25); clathrin-coated pit (2); transport vesicle (6); nuclear outer membrane-endoplasmic reticulum membrane network (25)
Aspect: cellular component
Evidence codes: IEA electronic annotation

Genes annotated directly: located in, IEA (5):
CAGL0D03498g CAGL0F05269g CAGL0L07216g CAGL0M00220g PMT2

Further genes annotated to more specific terms (102):
ANP1, APS1, CAGL0A03718g, CAGL0A04191g, CAGL0B01991g, CAGL0B04697g, CAGL0C01727g, CAGL0C03069g, CAGL0D00242g, CAGL0D03938g, CAGL0D03960g, CAGL0E02783g, CAGL0E03201g, CAGL0E03872g, CAGL0E05940g, CAGL0E06160g, CAGL0E06226g, CAGL0F01089g, CAGL0F01111g, CAGL0F02871g, CAGL0F03597g, CAGL0F06545g, CAGL0G00902g, CAGL0G01188g, CAGL0G01430g,
CAGL0G03773g, CAGL0G05786g, CAGL0G07403g, CAGL0G08217g, CAGL0H00220g, CAGL0H00242g, CAGL0H01485g, CAGL0H03003g, CAGL0H03069g, CAGL0H04543g, CAGL0H04961g, CAGL0H05731g, CAGL0H06919g, CAGL0H07117g, CAGL0H07689g, CAGL0H09746g, CAGL0I00330g, CAGL0I00418g, CAGL0I03102g, CAGL0I04312g, CAGL0I05786g, CAGL0I07095g, CAGL0I08569g, CAGL0I08833g, CAGL0I09218g,
CAGL0I09746g, CAGL0I09812g, CAGL0J02068g, CAGL0J03674g, CAGL0J04312g, CAGL0J11440g, CAGL0K00297g, CAGL0K00869g, CAGL0K01199g, CAGL0K04147g, CAGL0K05203g, CAGL0K06325g, CAGL0K12452g, CAGL0K12760g, CAGL0L01419g, CAGL0L02343g, CAGL0L07062g, CAGL0L09130g, CAGL0L09625g, CAGL0L10670g, CAGL0L12804g, CAGL0L13200g, CAGL0M05593g, CAGL0M05621g, CAGL0M08008g,
CAGL0M08448g, CAGL0M08712g, CAGL0M09691g, CAGL0M10571g, CAGL0M10615g, CWH41, CWH43, DAP1, ERG11, ERG9, FKS1, GEM1, GPI14, HMG1, IPC1, KAR2, KEX2, KRE2, MDM34, MNN10, OCH1, PBN1, PEP12, PEX11, PEX19,
PEX3, VPS30
